Organism: Homo sapiens
Source: miEAA, miRTarBase mature

microRNAs (24):
hsa-miR-761, hsa-miR-922, hsa-miR-504-5p, hsa-miR-6750-3p, hsa-miR-4308, hsa-miR-3929, hsa-miR-3617-3p, hsa-miR-214-3p, hsa-miR-4478, hsa-miR-3620-3p, hsa-miR-8078, hsa-miR-92a-3p, hsa-miR-362-3p, hsa-miR-484, hsa-miR-8485, hsa-miR-601, hsa-miR-324-3p, hsa-miR-377-3p, hsa-miR-3619-5p, hsa-miR-329-3p, hsa-miR-124-3p, hsa-miR-4291, hsa-miR-342-3p, hsa-miR-645

microRNA set: TMED9
